Therapeutic Target Database, literature-reported target

Drugs by highest clinical status
Investigative: RN486 (inhibitor)

Function: Mediates apoptosis and actin stress fiber dissolution.
EC number: EC 2.7.11.1
Synonyms: hSLK; STE20-related kinase; STE20-like kinase
Gene: SLK
Target: STE20-related serine/threonine-protein kinase (SLK)
